# increased intestine length

Organism: Mus musculus
Source: Mouse Genome Informatics, Mammalian Phenotype annotations of single-gene genotypes

increased length of the digestive tube passing from the stomach to the anus, consisting of the small and large intestine divisions

Genes whose perturbation gives this phenotype (1):
- Clmp (CXADR-like membrane protein): Clmp<tm1.1Fgr>/Clmp<tm1.1Fgr> PMID:29361518

Further genes annotated to more specific terms (3):
Dennd5b, Mlxipl, Stx2

Identifier: MP:0013954
Synonyms: long intestine
Parent terms: is a abnormal intestine morphology
Child terms with annotated genes: increased small intestine length (2); increased large intestine length (2)
